# PRC1 complex

Organism: Homo sapiens
Source: Gene Ontology annotations
Aspect: cellular component
Evidence codes: IBA biological aspect of ancestor; IDA direct assay; IEA electronic annotation; ISS sequence or structural similarity; NAS non-traceable author statement

A multiprotein complex that mediates monoubiquitination of lysine residues of histone H2A (lysine-118 in Drosophila or lysine-119 in mammals). The complex is required for stable long-term maintenance of transcriptionally repressed states and is involved in chromatin remodeling.

Genes annotated directly (33):
- AUTS2 (activator of transcription and developmental regulator AUTS2): part of, NAS PMID:22325352
- BCOR (BCL6 corepressor): part of, NAS PMID:22325352
- BCORL1 (BCL6 corepressor like 1): part of, NAS PMID:22325352
- BMI1 (BMI1 proto-oncogene, polycomb ring finger): part of, IDA PMID:12167701; IDA PMID:19636380; NAS PMID:22325352; NAS PMID:34680880; 2 more
- CBX2 (chromobox 2): part of, IDA PMID:12167701; IDA PMID:19636380; NAS PMID:34680880; IEA; 1 more
- CBX4 (chromobox 4): part of, IDA PMID:12167701; IDA PMID:19636380; NAS PMID:34680880; IBA
- CBX6 (chromobox 6): part of, NAS PMID:34680880; IBA
- CBX7 (chromobox 7): part of, NAS PMID:34680880; IEA; ISS
- CBX8 (chromobox 8): part of, IDA PMID:12167701; IDA PMID:19636380; NAS PMID:34680880; IBA; 1 more
- CSNK2A1 (casein kinase 2 alpha 1): part of, NAS PMID:22325352
- CSNK2A2 (casein kinase 2 alpha 2): part of, NAS PMID:22325352
- CSNK2B (casein kinase 2 beta): part of, NAS PMID:22325352
- E2F6 (E2F transcription factor 6): part of, NAS PMID:22325352
- KDM2B (lysine demethylase 2B): part of, NAS PMID:22325352
- L3MBTL2 (L3MBTL histone methyl-lysine binding protein 2): part of, NAS PMID:22325352
- MAX (MYC associated transcriptional regulator X): part of, NAS PMID:22325352
- MGA (MAX dimerization protein MGA): part of, NAS PMID:22325352
- PCGF1 (polycomb group ring finger 1): part of, NAS PMID:22325352; IBA
- PCGF2 (polycomb group ring finger 2): part of, IDA PMID:19636380; NAS PMID:22325352; NAS PMID:34680880; IBA; 1 more
- PCGF3 (polycomb group ring finger 3): part of, NAS PMID:22325352; IBA
- PCGF5 (polycomb group ring finger 5): part of, NAS PMID:22325352; IBA
- PCGF6 (polycomb group ring finger 6): part of, IDA PMID:19636380; NAS PMID:22325352; IBA
- PHC1 (polyhomeotic homolog 1): part of, IDA PMID:12167701; IDA PMID:19636380; NAS PMID:34680880; IBA; 1 more
- PHC2 (polyhomeotic homolog 2): part of, IDA PMID:12167701; IDA PMID:19636380; NAS PMID:34680880; IBA; 1 more
- PHC3 (polyhomeotic homolog 3): part of, IDA PMID:12167701; IDA PMID:19636380; NAS PMID:34680880; IBA; 1 more
- RING1 (ring finger protein 1): part of, IDA PMID:12167701; IDA PMID:19636380; NAS PMID:22325352; NAS PMID:34680880; 1 more
- RNF2 (ring finger protein 2): part of, IDA PMID:12167701; IDA PMID:19636380; NAS PMID:22325352; NAS PMID:34680880; 1 more
- RYBP (RING1 and YY1 binding protein): part of, NAS PMID:22325352
- SAMD11 (sterile alpha motif domain containing 11): part of, ISS
- SAMD7 (sterile alpha motif domain containing 7): part of, ISS; IEA
- SKP1 (S-phase kinase associated protein 1): part of, NAS PMID:22325352
- TFDP1 (transcription factor Dp-1): part of, NAS PMID:22325352
- YAF2 (YY1 associated factor 2): part of, NAS PMID:22325352

Identifier: GO:0035102
Synonyms: Polycomb repressive complex 1
Parent terms: is a nuclear ubiquitin ligase complex; is a PcG protein complex
